Organism: Mus musculus
Source: Gene Ontology annotations
Aspect: biological process
Evidence codes: IBA biological aspect of ancestor; IEA electronic annotation; IMP mutant phenotype; ISO sequence orthology

Genes annotated directly (9):
- Nnt (nicotinamide nucleotide transhydrogenase): involved in, ISO
- Ciao3 (cytosolic iron-sulfur assembly component 3): involved in, IEA; ISO
- Egln1 (egl-9 family hypoxia-inducible factor 1): involved in, IEA; ISO
- Hif3a (hypoxia inducible factor 3, alpha subunit): involved in, IBA
- Wnt7b (WNT family member 7B): acts upstream of or within, IMP PMID:18367557
- Sod2 (superoxide dismutase 2, mitochondrial): involved in, IEA; ISO
- Aqp11 (aquaporin 11): involved in, IMP PMID:30656220
- Hif1a (hypoxia inducible factor 1, alpha subunit): acts upstream of or within, IMP PMID:9436976 | involved in, IBA; IEA; ISO
- Epas1 (endothelial PAS domain protein 1): involved in, IBA

GO term: intracellular oxygen homeostasis
A homeostatic process involved in the maintenance of a steady state level of oxygen within a cell.
Identifier: GO:0032364
Synonyms: cellular oxygen homeostasis
Parent terms: is a intracellular chemical homeostasis
